Transcription factor: SLC2A4RG (SLC2A4 regulator)
Species: Homo sapiens
Database: ChEA3 tissue library, brain
Content: genes co-expressed with the factor in samples of this tissue

Co-expressed genes (300):
YBX1, PFN1, PPP1R14B, PTBP1, RPS17, RPS16, PABPC1, RPL28, RPL35, PPDPF, HMGA1, RPLP2, RALY, RPL11, NME2, BTF3, SRM, RPL14, TKT, SZRD1, RPL10A, RPS21, CFL1, RPL12, EIF4A1,
KHSRP, EIF5A, RPL8, GNB2, RPL27, LMNB2, RPL24, HNRNPUL1, HNRNPM, RPL36, RANBP1, RPS2, RPS15, ANP32B, RPS26, RPL18, HNRNPAB, RPL32, RPL30, RPS20, FBL, FAU, RPS10, RPS23, RPSA,
FUS, RPL19, RPL38, RPL13, GADD45GIP1, SERF2, CTB-63M22.1, LSM4, RPL17, UBE2S, RPL22, RPL7A, RPL35A, NUCLEOLIN, HDGF, RPS4X, DAP, SURF4, SERBP1, RPS18, MDK, TYMS, HMGN1, RPL6, SNRPB,
NME4, RPS28, SNRPA, RPS13, RPL26, EEF1B2, TUBB6, MIF, GNAI2, RP11-621K7.1, HINT1, RPS7, BRI3, OAZ1, MZT2B, PCBP1, RPS9, RPS12, RPL37, TMA7, C1QBP, RP11-452G18.2, NACA, RPS8, PHB2,
PRELID1, SLC1A5, SERPINH1, DYNC2I2, RP11-864N7.2, UBA52, NIBAN2, SF3B4, RPL12P38, SRSF9, PRMT1, ZNF90, RPS6, P4HB, H2AX, RPS29, PPP4C, AC090498.1, RPS24, APH1A, RPL31, MGAT4B, RPL36A, RPL23AP42, LRRC59,
HNRNPD, SNRPF, MTA1, YBX3, RAD9A, RBM3, UBE2I, RCN1, RPLP1, VCP, SLC39A1, NOP53, PRDX4, AC010970.2, PABPN1, AC016739.2, RPL27A, TCF3, RPL37A, RPS5, CCND1, PCBP2, KDELR1, KDELR2, PSMA7,
FAM110A, LOC102724594, POLR2L, TPM4, GANAB, ZFP36L1, RP11-36C20.1, PDIA4, RPL4, ACTN1, RPL36AL, SLC25A6, RPL23A, PDAP1, RPL29, VIM, EIF4G1, RPL13A, ECI1, TMED9, CDT1, LMNB1, SCRIB, RPS25, RPL18A,
ILF3, EIF5AL1, AC018738.2, RPL41, ISYNA1, SDF4, ACTN4, MYO1C, IDH2, GATAD2A, H1-10, UQCRH, APRT, FKBP10, AC006386.1, AC012005.1, RP11-314A20.1, HSF1, CD63, GATC, RPL17-C18orf32, MRPL11, NDUFS6, PIEZO1, NDUFAF8,
RPLP0, HM13, SEC61A1, SLC4A2, EIF3CL, IGDCC3, URM1, LRRC75A, AHCY, RPS12P5, POLR2E, RPS27, SDR42E1P3, ANAPC11, CORO1B, CHLSN, EIF4EBP1, METRN, ATF4, DAZAP1, CD151, SNRPD3, DUT, DHFR, SLC25A3,
HES4, NACA4P, DDX54, PSMD8, PA2G4, EIF3F, CAPN2, PXN, CSTB, COX5A, RPS14, TMEM109, PDCD5, MYDGF, SHC1, CTDNEP1, RACK1, NPC2, SDR42E1P4, COPRS, ATP5F1AP2, EIF3K, SDC1, TRIR, ATP5MG,
TFDP1, CALR, JTB, BOLA2, TXNL4A, PTMA, RPS28P7, RP11-234N17.1, ODC1, SH3GL1, TAGLN2, CKAP4, SIGMAR1, AC012314.1, AC012314.2, AC012314.3, AC012314.4, AC012314.5, AC012314.6, MRPL12, PPP1CA, ERH, RPL23, ROMO1, GJD3,
ATP5MC3, STOML2, ATP5F1E, HMGA1P5, RP11-290O12.1, RCC1, TNFRSF1A, ATP5ME, COX7C, RPLP0P2, RP11-302I18.1, RPL10, MYBL2, HOXD12, LMAN2, S100A16, PSMD3, NELFE, H2AC20, COMMD4, TPT1, RPL22L1, CTD-2248H3.1, SLC2A1, RPS3
